macrophage activation
Danio rerio, Gene Ontology annotations

A change in morphology and behavior of a macrophage resulting from exposure to a cytokine, chemokine, cellular ligand, or soluble factor.

Identifier: GO:0042116
Synonyms: macrophage polarization
Parent terms: is a myeloid leukocyte activation
Child terms with annotated genes: microglial cell activation (1); macrophage activation involved in immune response (5)
Aspect: biological process
Evidence codes: IBA biological aspect of ancestor

Genes annotated directly (1):
- ifng1r (interferon gamma related): involved in, IBA

Further genes annotated to more specific terms (6):
cxcr3.2, sbno2a, sbno2b, sgsh, spi1b, syk
